Organism: Mus musculus
Source: MSigDB 2026.2.Mm, GO biological process

Members (23):
Aasdhppt, Acot4, Acot8, Acsf3, Adss2, Aldh18a1, Aldh1l1, Aldh1l2, Ass1, Ddo, Gad1, Glud1, Glul, Got1, Got2, Mthfsl, Oat, Pycr1, Pycr2, Pycr3, Qprt, Rimkla, Rimklb

Gene list: GOBP_DICARBOXYLIC_ACID_CATABOLIC_PROCESS
dicarboxylic acid catabolic process
Exact source: GO:0043649
